Organism: Homo sapiens
Source: miEAA, NPInter mature

microRNAs (26):
hsa-miR-125a-3p, hsa-miR-125b-5p, hsa-miR-129-5p, hsa-miR-138-2-3p, hsa-miR-154-3p, hsa-miR-185-3p, hsa-miR-187-3p, hsa-miR-192-3p, hsa-miR-199a-5p, hsa-miR-215-5p, hsa-miR-25-3p, hsa-miR-3184-3p, hsa-miR-330-3p, hsa-miR-331-3p, hsa-miR-33a-3p, hsa-miR-33b-3p, hsa-miR-34c-5p, hsa-miR-3529-5p, hsa-miR-363-5p, hsa-miR-367-3p, hsa-miR-379-3p, hsa-miR-4306, hsa-miR-4644, hsa-miR-877-3p, hsa-miR-92a-1-5p,
hsa-miR-92b-3p

microRNA set: LOC100129931
